# Abnormal Pons Morphology MP:0000848

Organism: Mus musculus
Source: Enrichr library MGI Mammalian Phenotype Level 4 2024
Set type: genes associated with a phenotype
Resource: http://www.informatics.jax.org/

Genes (15):
- Galc (galactosylceramidase)
- Gbx2 (gastrulation brain homeobox 2)
- Hoxa1 (homeobox A1)
- Hoxb2 (homeobox B2)
- Kif2a (kinesin family member 2A)
- Luzp1 (leucine zipper protein 1)
- Naglu (alpha-N-acetylglucosaminidase (Sanfilippo disease IIIB))
- Nefl (neurofilament, light polypeptide)
- Nfib (nuclear factor I/B)
- Npc1 (NPC intracellular cholesterol transporter 1)
- Pikfyve (phosphoinositide kinase, FYVE type zinc finger containing)
- Tor1a (torsin family 1, member A (torsin A))
- Trappc9 (trafficking protein particle complex 9)
- Usp14 (ubiquitin specific peptidase 14)
- Vac14 (Vac14 homolog (S. cerevisiae))
